Organism: Nakaseomyces glabratus CBS 138
Source: Gene Ontology annotations
Aspect: biological process
Evidence codes: IDA direct assay; IEA electronic annotation

Genes annotated directly (4):
- CAGL0J02244g: acts upstream of or within, IEA
- PSA1: acts upstream of or within, IEA
- SEC53 (phosphomannomutase SEC53): acts upstream of or within, IEA
- VIG9: acts upstream of or within, IDA PMID:10913825

GO term: GDP-mannose biosynthetic process
The chemical reactions and pathways resulting in the formation of GDP-mannose, a substance composed of mannose in glycosidic linkage with guanosine diphosphate.
Identifier: GO:0009298
Synonyms: GDP-mannose anabolism; GDP-mannose biosynthesis; GDP-mannose formation; GDP-mannose synthesis
Parent terms: is a nucleotide-sugar biosynthetic process; is a GDP-mannose metabolic process
